GO term: polymeric immunoglobulin receptor activity
Species: Canis lupus familiaris
Database: Gene Ontology annotations
Description: Combining with a J-chain-containing polymeric immunoglobulin of the IgA or IgM isotypes via the Fc region, and transmitting the signal from one side of the membrane to the other to initiate a change in cell activity.
Identifier: GO:0001792
Parent terms: is a immunoglobulin receptor activity
Aspect: molecular function
Evidence codes: IEA electronic annotation

Genes annotated directly (1):
- PIGR (polymeric immunoglobulin receptor): enables, IEA
